microRNA set: AHI1
Species: Homo sapiens
Database: miEAA, NPInter mature

microRNAs (62):
- hsa-miR-1236-3p
- hsa-miR-1270
- hsa-miR-128-3p
- hsa-miR-1285-3p
- hsa-miR-130a-3p
- hsa-miR-141-3p
- hsa-miR-151a-3p
- hsa-miR-16-2-3p
- hsa-miR-195-3p
- hsa-miR-199a-3p
- hsa-miR-199b-3p
- hsa-miR-200a-3p
- hsa-miR-205-3p
- hsa-miR-2052
- hsa-miR-20a-3p
- hsa-miR-219a-2-3p
- hsa-miR-22-3p
- hsa-miR-23a-3p
- hsa-miR-23b-3p
- hsa-miR-301a-3p
- hsa-miR-301b-3p
- hsa-miR-302a-3p
- hsa-miR-302b-3p
- hsa-miR-302c-3p
- hsa-miR-302d-3p
- hsa-miR-320a-3p
- hsa-miR-320b
- hsa-miR-320c
- hsa-miR-320d
- hsa-miR-369-3p
- hsa-miR-373-3p
- hsa-miR-374a-3p
- hsa-miR-374b-3p
- hsa-miR-377-3p
- hsa-miR-380-3p
- hsa-miR-4275
- hsa-miR-4329
- hsa-miR-452-3p
- hsa-miR-511-5p
- hsa-miR-518a-3p
- hsa-miR-518b
- hsa-miR-518c-3p
- hsa-miR-518d-3p
- hsa-miR-518f-3p
- hsa-miR-519d-3p
- hsa-miR-520a-3p
- hsa-miR-520b-3p
- hsa-miR-520c-3p
- hsa-miR-520d-3p
- hsa-miR-520e-3p
- hsa-miR-526b-3p
- hsa-miR-582-3p
- hsa-miR-612
- hsa-miR-620
- hsa-miR-621
- hsa-miR-628-3p
- hsa-miR-656-3p
- hsa-miR-664a-3p
- hsa-miR-885-3p
- hsa-miR-9-3p
- hsa-miR-942-5p
- hsa-miR-944
